# Rad51B-Rad51C-Rad51D-XRCC2 complex

Organism: Caenorhabditis elegans
Source: Gene Ontology annotations
Aspect: cellular component
Evidence codes: IBA biological aspect of ancestor

A DNA recombinase mediator complex that contains the Rad51 paralogs RAD51B, RAD51C, RAD51D, and XRCC2, or orthologs thereof.

Genes annotated directly (1):
- rfs-1 (RAD51-like protein 1): part of, IBA

Identifier: GO:0033063
Synonyms: BCDX2 complex
Parent terms: is a DNA recombinase mediator complex; is a nuclear protein-containing complex
